# COL1A1

Organism: Homo sapiens
Source: miEAA, miRTarBase mature

microRNAs (97):
- hsa-miR-450a-1-3p
- hsa-miR-6804-5p
- hsa-miR-4498
- hsa-miR-6842-5p
- hsa-miR-4306
- hsa-miR-4786-3p
- hsa-miR-29b-1-5p
- hsa-miR-4492
- hsa-miR-6770-5p
- hsa-miR-1587
- hsa-miR-3978
- hsa-miR-3150b-3p
- hsa-miR-4747-5p
- hsa-miR-6758-5p
- hsa-miR-4776-5p
- hsa-miR-2467-3p
- hsa-miR-5047
- hsa-miR-6880-5p
- hsa-miR-7106-5p
- hsa-miR-4800-5p
- hsa-miR-6745
- hsa-miR-4251
- hsa-miR-5008-5p
- hsa-miR-7154-3p
- hsa-miR-4741
- hsa-miR-516b-3p
- hsa-miR-2392
- hsa-miR-143-3p
- hsa-miR-5739
- hsa-miR-3605-5p
- hsa-miR-4455
- hsa-miR-1253
- hsa-miR-5699-5p
- hsa-miR-4656
- hsa-miR-940
- hsa-miR-6894-5p
- hsa-miR-4644
- hsa-miR-548ah-5p
- hsa-miR-516a-3p
- hsa-miR-124-3p
- hsa-miR-4468
- hsa-miR-1301-3p
- hsa-miR-3942-3p
- hsa-miR-5001-5p
- hsa-miR-6747-5p
- hsa-miR-874-5p
- hsa-miR-5091
- hsa-miR-6893-5p
- hsa-miR-4660
- hsa-miR-6829-5p
- hsa-miR-129-5p
- hsa-miR-1827
- hsa-miR-6856-5p
- hsa-miR-4784
- hsa-miR-7110-5p
- hsa-miR-7162-5p
- hsa-miR-133a-3p
- hsa-miR-3911
- hsa-miR-412-3p
- hsa-miR-765
- hsa-miR-762
- hsa-miR-887-5p
- hsa-miR-6808-5p
- hsa-miR-3122
- hsa-miR-3665
- hsa-miR-4533
- hsa-miR-185-5p
- hsa-miR-766-5p
- hsa-miR-1249-5p
- hsa-miR-3620-5p
- hsa-miR-6814-5p
- hsa-miR-4736
- hsa-miR-363-5p
- hsa-miR-7847-3p
- hsa-miR-3619-3p
- hsa-miR-3609
- hsa-miR-503-5p
- hsa-miR-6847-5p
- hsa-miR-1184
- hsa-miR-29c-3p
- hsa-miR-6515-5p
- hsa-miR-6825-5p
- hsa-miR-4324
- hsa-miR-2278
- hsa-miR-5192
- hsa-miR-6513-5p
- hsa-miR-29b-3p
- hsa-miR-6752-5p
- hsa-miR-7114-5p
- hsa-miR-4675
- hsa-miR-5196-5p
- hsa-miR-4524a-3p
- hsa-miR-4779
- hsa-miR-6797-5p
- hsa-miR-4433b-3p
- hsa-miR-4257
- hsa-miR-3913-5p
